extracellular vesicle biogenesis
Homo sapiens, Gene Ontology annotations

The assembly and secretion a set of components to form an extracellular vesicule, a membrane-bounded vesicle that is released into the extracellular region. Extracellular vesicles include exosomes, microvesicles and apoptotic bodies, based on the mechanism by which they are released from cells and differentiated based on their size and content.

Identifier: GO:0140112
Synonyms: extracellular vesicle assembly
Parent terms: is a cellular component biogenesis
Child terms with annotated genes: extracellular exosome biogenesis (7)
Aspect: biological process
Evidence codes: IEA electronic annotation; IMP mutant phenotype; ISS sequence or structural similarity

Genes annotated directly (2):
- ARRDC1 (arrestin domain containing 1): involved in, IMP PMID:27462458
- ARRDC4 (arrestin domain containing 4): involved in, ISS; IEA

Further genes annotated to more specific terms (7):
ATP13A2 CD34 COPS5 PDCD6IP RAB11A RAB27A TSG101
